abnormal corpus luteum morphology
Mus musculus (genes given as human orthologs), Harmonizome dataset MPO Gene-Phenotype Associations

any structural anomaly of the yellow endocrine body formed in the ovary after follicle rupture (Mammalian Phenotype Ontology, MP_0002679)

Link: http://www.informatics.jax.org/searches/Phat.cgi?id=MP:0002679
Set type: phenotype
Association: gene-phenotype associations from phenotyping studies of knockout mice
Measurement: association by various assays depending on phenotype

Genes (80):
ACSL4 ACVR2A ADRM1 AFP AHR AKT2 APC ARID5B CACNA2D2 CACNB4 CAMK4 CCS CDK2 CDK4 CDKN1B CEBPB CFTR CGA CHST8 CLPP CRTC1 CSF1 CYP11B2 CYP19A1 CYP27B1
DDR2 EGR1 ESR1 ESR2 EWSR1 FANCC FANCL FSHB FSHR FZD4 GDF9 GGT1 GHR GJA1 GNRHR HERC2 HFM1 HPGD HSF2 IRS2 KISS1 KISS1R LATS1 LEP LEPR
LHB LHCGR MAGEL2 MARK2 MLH1 NHLH2 NOS1 NOS3 NPC1 NPR2 NR1H3 NUPR1 PCYT1B PGR PROKR2 PROP1 PTGER2 PTGS1 PTGS2 RAD51C SGPL1 SIRT1 SLX4 SOD1 STAR
TIPARP UBB VGF YBX2 ZC3HC1
